Gene set: mRNA catabolic process (GO:0006402)
Species: Caenorhabditis elegans
Database: WormEnrichr library GO Biological Process GeneRIF
Set type: genes linked to the term through PubMed papers that mention both

Genes (45):
- atfs-1 (Stress activated transcription factor atfs-1)
- atgl-1 (PNPLA domain-containing protein;Patatin-like phospholipase domain-containing protein atgl-1)
- bub-3 (Mitotic checkpoint protein bub-3)
- ccm-3 (Programmed cell death protein 10 homolog)
- cebp-1 (CCAAT/enhancer-binding protein homolog 1)
- cgh-1 (ATP-dependent RNA helicase cgh-1)
- daf-16 (Forkhead box protein O)
- dcap-1 (mRNA-decapping enzyme 1)
- dcap-2 (m7GpppN-mRNA hydrolase dcap-2)
- dnj-1 (DnaJ homolog subfamily B member 1)
- efl-1 (E2F/DP family winged-helix DNA-binding domain-containing protein)
- fmo-2 (Flavin-containing monooxygenase)
- gld-2 (Poly(A) RNA polymerase gld-2;polynucleotide adenylyltransferase)
- gld-4 (Poly(A) RNA polymerase gld-4)
- ham-3 (SWI/SNF chromatin-remodeling accessory subunit 1)
- hif-1 (Hypoxia-inducible factor 1;PAS domain-containing protein)
- hsf-1 (Heat shock transcription factor hsf-1)
- kin-10 (Casein kinase II subunit beta)
- kin-3 (Casein kinase II subunit alpha)
- lid-1 (AB hydrolase-1 domain-containing protein;Abhydrolase domain-containing protein lid-1)
- lin-14 (Protein lin-14)
- lin-28 (Protein lin-28)
- lin-4 (ncRNA)
- lin-41 (Protein lin-41)
- mdf-1 (uncharacterized protein)
- mdf-2 (HORMA domain-containing protein;Mitotic spindle assembly checkpoint protein MAD2A)
- mec-8 (RRM domain-containing protein)
- ngp-1 (Nucleolar GTP-binding protein 2)
- noah-2 (PAN domain protein)
- osm-12 (BBSome complex member bbs-7)
- osm-9 (Ion transport domain-containing protein)
- pab-1 (Polyadenylate-binding protein)
- pat-10 (EF-hand domain-containing protein)
- paxt-1 (Partner of xrn-2 protein 1)
- sart-3 (Spliceosome associated factor 3, U4/U6 recycling protein)
- smg-8 (Nonsense-mediated mRNA decay factor SMG8)
- smg-9 (Nonsense-mediated mRNA decay factor SMG9)
- swsn-2.2 (SWI/SNF chromatin-remodeling accessory subunit 2)
- tdp-1 (Tar DNA-binding protein homolog 1)
- teg-1 (GYF domain-containing protein)
- tsn-1 (Staphylococcal nuclease domain-containing protein 1)
- unc-103 (Cyclic nucleotide-binding domain-containing protein;Potassium voltage-gated channel unc-103)
- usip-1 (U6 snRNA-specific terminal uridylyltransferase)
- wrn-1 (ATP-dependent helicase wrn-1)
- xrn-2 (5'-3' exoribonuclease 2 homolog)
